# extracellular transport

Organism: Rattus norvegicus
Source: Gene Ontology annotations
Aspect: biological process
Evidence codes: IEA electronic annotation; ISO sequence orthology; ISS sequence or structural similarity

The transport of substances that occurs outside cells.

Genes annotated directly (3):
- Arrdc1 (arrestin domain containing 1): involved in, ISS; IEA; ISO
- Tsg101 (tumor susceptibility 101): involved in, ISO
- Wwp2 (WW domain containing E3 ubiquitin protein ligase 2): involved in, ISO

Further genes annotated to more specific terms (49):
- Adcy10 (adenylate cyclase 10)
- Ak7 (adenylate kinase 7)
- Aqp4 (aquaporin 4)
- Ccdc39 (coiled-coil domain 39 molecular ruler complex subunit)
- Ccdc40 (coiled-coil domain 40 molecular ruler complex subunit)
- Ccdc57 (coiled-coil domain containing 57)
- Ccdc88c (coiled-coil and HOOK domain protein 88C)
- Cfap221 (cilia and flagella associated protein 221)
- Cfap43 (cilia and flagella associated protein 43)
- Cfap45 (cilia and flagella associated protein 45)
- Cfap53 (cilia and flagella associated protein 53)
- Cfap54 (cilia and flagella associated protein 54)
- Cwh43 (cell wall biogenesis 43 C-terminal homolog)
- Daw1 (dynein assembly factor with WD repeats 1)
- Dnaaf11 (dynein axonemal assembly factor 11)
- Dnaaf19 (dynein axonemal assembly factor 19)
- Dnaaf2 (dynein, axonemal, assembly factor 2)
- Dnaaf3 (dynein, axonemal, assembly factor 3)
- Dnaaf4 (dynein axonemal assembly factor 4)
- Dnah1 (dynein, axonemal, heavy chain 1)
- Dnah11 (dynein, axonemal, heavy chain 11)
- Dnah5 (dynein, axonemal, heavy chain 5)
- Dnah9 (dynein, axonemal, heavy chain 9)
- Dnai1 (dynein, axonemal, intermediate chain 1)
- Dpcd (deleted in primary ciliary dyskinesia)
- Drc4 (dynein regulatory complex subunit 4)
- Gmnc (geminin coiled-coil domain containing)
- Invs (inversin)
- Jhy (junctional cadherin complex regulator)
- Katnip (katanin interacting protein)
- Kif27 (kinesin family member 27)
- Nek10 (NIMA-related kinase 10)
- Nherf1 (NHERF family PDZ scaffold protein 1)
- Nme5 (NME/NM23 family member 5)
- Nme7 (NME/NM23 family member 7)
- Odad3 (outer dynein arm docking complex subunit 3)
- Odad4 (outer dynein arm docking complex subunit 4)
- Ofd1 (Ofd1 centriole and centriolar satellite protein)
- Rfx3 (regulatory factor X3)
- Rsph4a (radial spoke head component 4A)
- Spag16 (sperm associated antigen 16)
- Spag17 (sperm associated antigen 17)
- Spag6l (sperm associated antigen 6-like)
- Spef2 (sperm flagellar and cilia associated 2)
- Stard7 (StAR-related lipid transfer domain containing 7)
- Stk36 (serine/threonine kinase 36)
- Ttll1 (TTL family tubulin polyglutamylase complex subunit L1)
- Ulk4 (unc-51 like kinase 4)
- Vangl1 (VANGL planar cell polarity protein 1)

Identifier: GO:0006858
Parent terms: is a transport
Child terms with annotated genes: epithelial cilium movement involved in extracellular fluid movement (49)
